# Cd59a

Organism: Mus musculus
Source: miEAA, miRTarBase mature

microRNAs (4):
- mmu-miR-680
- mmu-miR-214-3p
- mmu-miR-761
- mmu-miR-5110
